Organism: Mus musculus
Source: Alliance of Genome Resources disease annotations
Evidence codes: IEA electronic annotation; TAS traceable author statement

Associated genes (1):
- Nlrp3 (NLR family, pyrin domain containing 3): implicated, TAS (Nlrp3<tm2Hhf>) PMID:19501000 | implicated via orthology, IEA based on NLRP3 (Hsa)

Disease: familial cold autoinflammatory syndrome 1
A familial cold autoinflammatory syndrome characterized by autosomal dominant inheritance that has material basis in heterozygous mutation in the NLRP gene on chromosome 1q44.
Identifier: DOID:0090062
Synonyms: CAPS1; CRYOPYRIN-ASSOCIATED PERIODIC SYNDROME 1; FCAS1
Parent terms: is a autosomal dominant disease; is a familial cold autoinflammatory syndrome
